GO0070742 c2h2 zinc finger domain binding
Homo sapiens, miEAA, miRWalk GO mature

microRNAs (54):
hsa-let-7a-5p hsa-let-7b hsa-let-7b-5p hsa-let-7c hsa-let-7c-5p hsa-let-7d-5p hsa-let-7e hsa-let-7e-5p hsa-let-7f-5p hsa-let-7g hsa-let-7g-5p hsa-miR-125b-5p hsa-miR-15a-5p hsa-miR-16-5p hsa-miR-181b-5p hsa-miR-185-5p hsa-miR-186-5p hsa-miR-18a-3p hsa-miR-192-5p hsa-miR-193b-3p hsa-miR-196a-5p hsa-miR-204-5p hsa-miR-210-3p hsa-miR-212-3p hsa-miR-222-3p
hsa-miR-25-3p hsa-miR-26a-5p hsa-miR-26b-5p hsa-miR-31-5p hsa-miR-32-5p hsa-miR-320a-3p hsa-miR-324-3p hsa-miR-331-3p hsa-miR-335-5p hsa-miR-34a-5p hsa-miR-34b-3p hsa-miR-34c-5p hsa-miR-370-3p hsa-miR-375-3p hsa-miR-421 hsa-miR-455-3p hsa-miR-504-5p hsa-miR-505-5p hsa-miR-542-5p hsa-miR-615-3p hsa-miR-671-5p hsa-miR-744-5p hsa-miR-760 hsa-miR-769-3p hsa-miR-769-5p
hsa-miR-877-5p hsa-miR-92a-3p hsa-miR-92b-3p hsa-miR-98-5p
